lymphoma; hodgkin's disease
Homo sapiens, Harmonizome dataset GAD Gene-Disease Associations

disease cluster belonging to disease group cancer (Genetic Association Database)

Set type: disease
Association: gene-disease associations curated from genetic association studies
Measurement: genetic association by data aggregation from genome-wide association and other genetic association studies

Genes (7):
CYP1A1, CYP2E1, EPHX1, GSTM1, GSTP1, GSTT1, NQO1
